# positive regulation of prostaglandin-E synthase activity (GO:2000363)

Organism: Homo sapiens
Source: miEAA, GO Annotations indirect mature

microRNAs (10):
- hsa-miR-10a-5p
- hsa-miR-122-5p
- hsa-miR-146a-5p
- hsa-miR-192-5p
- hsa-miR-215-5p
- hsa-miR-26b-5p
- hsa-miR-320a-3p
- hsa-miR-320b
- hsa-miR-320c
- hsa-miR-335-5p
